# Cholera

Organism: Homo sapiens
Source: DisGeNET, all sources
Class: Disease or Syndrome

Score 0.1 to 0.3 (2):
- CTBS (chitobiase)
- PCYT1B (phosphate cytidylyltransferase 1B, choline)

Score below 0.1, mostly text-mined (207):
CFTR, EGF, SPINK1, ANXA5, ATP8B1, IL1B, ABO, CAV1, CYP2B6, CYP27A1, ATN1, EVPL, GLB1, HSP90AA1, IL17A, NAGLU, NPY, POMC, SCN7A, SLC9A3, SOD1, TRPC1, TYRP1, VEGFA, WASF2,
NBAS, FBXW7, ACE2, SERPINA3, ADCY6, ADPRH, AKT1, AKT2, ALB, ANGPT1, APOB, APOE, APRT, KLK3, STS, ALDH7A1, BCL2, TSPO, CACNA1E, CAMP, CASR, CAV3, CD9, MS4A1, CD40LG,
CD44, CD81, CDK2, CETP, CHRM1, CHRM3, CKB, COX8A, CRP, CSF2, CCN2, CTSD, CYLD, CYP11A1, CYP19A1, CYP26A1, CD55, ACE, DECR1, DLG4, EGFR, ENO1, ERBB2, ESR1, ESRRA,
F9, PTK2B, FCGR3A, FDX1, FLII, ACKR1, GLP1R, GPR39, HIVEP1, HMGB1, HSD17B1, HSPA4, HSPA8, HSPD1, ICAM1, IFI27, IFNA1, IFNA13, IKBKB, IL6, CXCL8, IDO1, ING1, ITGB1, KIT,
LCN1, LEP, LHCGR, MBL2, MBP, MFAP1, MMP9, NT5E, NTF4, ABCB4, PIK3CA, PIK3CB, PIK3CD, PIK3CG, PLEK, POU4F1, PRF1, PRG2, PRSS1, PRSS8, PSEN1, PSMD9, PTEN, PTH, PTHLH,
RANBP2, S100A4, S100A8, CLEC11A, SLC5A1, SPR, STAR, SYP, TAPBP, TRBV20OR9-2, TF, THBS1, TM7SF2, TNF, TRAF3, TRP-AGG2-5, EZR, VIP, WARS1, BAP1, TNFSF9, SPHK1, WASF1, CAP1, ZNRD2,
DCTN6, WASF3, FASTK, TMED2, SNRNP35, TPPP, AKAP13, CHP1, CNOT1, SLC39A6, SUMF2, LDLRAP1, IFT172, LAT, ARFIP1, SLC6A16, PYCARD, EFEMP2, DUOX2, IL22, TMED7, VPS54, IL23A, PPIL1, KRT20,
SEPTIN3, NSFL1C, PHF12, GOLPH3, TNMD, CRLF2, NOD2, XYLT2, CMIP, CTTNBP2, MAP1LC3A, TSLP, GGTLC1, BPIFB1, FOXP2, NLRP3, ART5, TPH2, NRSN1, PTF1A, CAVIN1, TICAM2, MIR132, MIR146A, MIR155,
H3P37, MFT2, TMED7-TICAM2, LOC102723971, LOC102724197, H3P23, H3P19

UMLS: C0008354
